# regulation of early endosome to late endosome transport (GO:2000641)

Organism: Drosophila melanogaster
Source: FlyEnrichr library GO Biological Process GeneRIF
Set type: genes linked to the term through PubMed papers that mention both

Genes (16):
- 192347
- Cdc42 (Cell division cycle 42)
- dx (deltex)
- hh (hedgehog)
- hook (hook)
- Hrs (Hepatocyte growth factor regulated tyrosine kinase substrate)
- N (Notch)
- numb (numb)
- Osi21 (Osiris 21)
- Rab11 (Rab11)
- Rab9 (Rab9)
- serp (serpentine)
- shrb (shrub)
- Su(H) (Suppressor of Hairless)
- Vps16A (Vacuolar protein sorting 16A)
- Vps8 (Vacuolar protein sorting 8)
